Relations of Homo sapiens NPHS2 in curated interaction databases, through Pathway Commons

NPHS2 interacts with CD2AP (BioGRID/HPRD) [PMID 11733557, 20457601]; IQGAP1 (IntAct) [PMID 22662192]; KIRREL1 (HPRD) [PMID 12424224]; KIRREL3 (HPRD) [PMID 12424224]; NPHS1 (BioGRID/HPRD) [PMID 11733557]; SH3KBP1 (BioGRID) [PMID 20457601].